# ZNF131 (zinc finger and BTB domain containing 35)

Organism: Homo sapiens
Source: ChEA3, Enrichr query co-occurrence library
Content: the 300 genes that most often appear with the factor in gene lists submitted for enrichment analysis

Co-occurring genes (299):
NCOA3, EGR1, EPRS1, TRAF3, POLR1B, EIF5, HSPA8, HOOK2, BHLHE40, CTDSP2, DDIT4, MYC, CDKN1A, MBNL1, JUN, HMGCS1, LRIG1, MAT2A, COLEC11, HNRNPU, FOS, GNPDA1, DUSP12, POLR1G, PDPK1,
DHX15, AURKB, SMC4, DDR2, SGK1, DUSP6, MRPS12, HOOK1, PXDN, SRSF7, NOP58, PRNP, MRPS7, NIPBL, SRSF1, USP1, GTPBP4, SFPQ, FANCA, MATR3, PHLDA1, HSPD1, TXNIP, HSPH1, AMD1,
DDX21, NFKBIA, CELSR1, TFRC, TOP2A, SQSTM1, POLR2D, CD44, SOX4, EIF4A1, RBM39, RAN, ITM2C, PSMA7, XBP1P1, EEF2, IFRD1, TIPARP, NR3C1, MTHFD2, HNRNPH1, STAT1, PKN1, PIK3R1, HSPA9,
XPO1, HNRNPA2B1, HERPUD1, ZMYM2, ZFP36L1, PTP4A1, RGS2, SP3, PCNA, CCND1, LUC7L3, ZZZ3, SLC38A2, EIF4A2, VEGFA, ACTB, HMGCR, CSE1L, HSP90AA1, CSNK1A1, MCM2, CEBPZ, ID2, HMOX1, MSH6,
SMC3, RPS5, NRIP1, BCLAF1, EIF6, HSPA5, WNK1, DNAJB1, SATB1, WDR43, DDX3X, NUP153, SUZ12, KLF6, MCL1, HIF1A, JUNB, NOP56, PKM, SRCAP, BRD2, SMG1, TOP1, DNMT1, BIRC5,
GNL3, MRTFA, EZH2, EEF1A1, ARID5B, RRM2, YWHAZ, CDC5L, NAA15, HSPB1, SRSF3, IER3, SENP6, BTG1, CLIC4, GAPDH, ARID4B, IQGAP1, HSPA4, IL6ST, CLTC, GADD45A, KPNB1, IVNS1ABP, CYCS,
KLF4, EED, TSC22D1, SLC22A5, ALDOA, CIRBP, INSL6, ZNF638, TSC22D3, ZFP36, EFNA2, IGF1R, SYNCRIP, CCNG1, IARS1, RICTOR, AZIN1, ZEB1, DNPEP, GADD45B, LBR, GNAS, RBBP4, PPP2CA, G3BP1,
PABPC1, CHD1, QKI, NUCLEOLIN, ATF3, CENPE, AARS1, KPNA2, GATD3, FEM1C, PRKACB, PDS5A, ATP2A2, DDX6, CDK1, ATP1B1, CCT3, DEK, NFIL3, SCAF11, LRPPRC, ID1, GARS1, TOPBP1, ETF1,
HECA, DMTF1, NPM1, PRP4K, MYCBP2, SLC20A1, CCT6A, WSB1, RSL1D1, WDR75, MCM3, CCNA2, UBA2, SMARCA5, TCF7L2, PARP1, SACM1L, FOXO3, MDM2, BCL6, RASA1, TUBA1B, ANKRD12, TUBB2A, PTK2,
HNRNPM, ZNF281, NLRP6, KTN1, CCT5, HSP90AB1, PPRC1, SRSF11, FBXW7, CTPS1, UBC, PICALM, CBFB, CANX, MEF2C, ZMYND8, NFE2L2, FNBP4, ELOVL6, NUP93, ETS1, CTNNB1, CCNB1, TCERG1, FEN1,
PIGU, NFIB, G3BP2, PCBP1, DPYSL2, JMJD1C, PAFAH1B1, SUPT16H, C2CD5, MCM6, FXR1, DNTTIP2, DDOST, RUNX1, CEBPD, PMAIP1, CXCR4, SRSF6, SMC2, IPO7, ARIH1, DDX5, SRSF2, SIRT1, KAT6B,
TRIB1, SLC25A21, HNRNPR, INSIG1, DUSP4, SMARCC1, NR1D2, TARS1, ECT2, DNAJA1, VCP, IRF2BP2, BAZ1A, FBXO11, KLF9, LCOR, STAT3, CHEK2, DHX8, EIF4G2, PLK1, MBD1, PCDHB16, RTN4
